Organism: Danio rerio
Source: FishEnrichr library GO Biological Process GeneRIF
Set type: genes linked to the term through PubMed papers that mention both

Genes (11):
cxcl12a, top2b, col4a5, alcamb, alcama, ptk2ab, nrp1a, fgf19, islr2, col4a6, cyfip2

Gene set: retinal ganglion cell axon guidance (GO:0031290)
